Phenotype: abnormal startle reflex
Species: Mus musculus
Database: Mouse Genome Informatics, Mammalian Phenotype annotations of single-gene genotypes
Description: aberrant threshold or reflex response to variable stimuli, often auditory; usually measured by amplitude of whole body flinch
Identifier: MP:0001486
Parent terms: is a abnormal reflex
Child terms with annotated genes: increased startle reflex (283); decreased startle reflex (235); hyperekplexia (5); absent startle reflex (47)
Further genes annotated only to more specific terms: 500

Genes whose perturbation gives this phenotype (127):
- Sun1 (Sad1 and UNC84 domain containing 1): Sun1<tm1b(EUCOMM)Wtsi>/Sun1<tm1b(EUCOMM)Wtsi>
- Tprn (taperin): Tprn<tm1.1(KOMP)Vlcg>/Tprn<tm1.1(KOMP)Vlcg>
- Cep85l (centrosomal protein 85-like): Cep85l<em1(IMPC)Mbp>/Cep85l<em1(IMPC)Mbp>
- Mapk15 (mitogen-activated protein kinase 15): Mapk15<tm1b(EUCOMM)Hmgu>/Mapk15<tm1b(EUCOMM)Hmgu>
- Ikzf2 (IKAROS family zinc finger 2): Ikzf2<em2(IMPC)H>/Ikzf2<em2(IMPC)H>
- Baiap2l2 (BAI1-associated protein 2-like 2): Baiap2l2<tm1b(EUCOMM)Hmgu>/Baiap2l2<tm1b(EUCOMM)Hmgu>
- Vopp1 (vesicular, overexpressed in cancer, prosurvival protein 1): Vopp1<em1(IMPC)J>/Vopp1<em1(IMPC)J>
- Idua (iduronidase, alpha-L): Idua<em1(IMPC)Hmgu>/Idua<em1(IMPC)Hmgu>
- Tomm40 (translocase of outer mitochondrial membrane 40): Tomm40<em1(IMPC)J>/Tomm40<+>
- Sp4 (trans-acting transcription factor 4): Sp4<tm3(Sp4)Krc>/Sp4<tm3(Sp4)Krc> PMID:15558077
- Atp8a2 (ATPase, aminophospholipid transporter-like, class I, type 8A, member 2): Atp8a2<wl-vmd>/Atp8a2<wl-vmd> PMID:1634998
- Lats2 (large tumor suppressor 2): Lats2<tm1Dgen>/Lats2<+>
- Tiprl (TIP41, TOR signalling pathway regulator-like (S. cerevisiae)): Tiprl<tm1.1(KOMP)Vlcg>/Tiprl<+>
- Adamtsl4 (ADAMTS-like 4): Adamtsl4<em1(IMPC)J>/Adamtsl4<em1(IMPC)J>
- tmgc11: tmgc11/tmgc11
- Scamp2 (secretory carrier membrane protein 2): Scamp2<em1(IMPC)J>/Scamp2<em1(IMPC)J>
- Clic6 (chloride intracellular channel 6): Clic6<em1(IMPC)Mbp>/Clic6<em1(IMPC)Mbp>
- Cyb5d1 (cytochrome b5 domain containing 1): Cyb5d1<tm1.1(KOMP)Vlcg>/Cyb5d1<tm1.1(KOMP)Vlcg>
- Tnfaip8l1 (tumor necrosis factor, alpha-induced protein 8-like 1): Tnfaip8l1<em1(IMPC)Mbp>/Tnfaip8l1<em1(IMPC)Mbp>
- Zfp422 (zinc finger protein 422): Zfp422<em1(IMPC)J>/Zfp422<em1(IMPC)J>
- Ypel3 (yippee like 3): Ypel3<tm1.1(KOMP)Vlcg>/Ypel3<tm1.1(KOMP)Vlcg>
- Rtn4 (reticulon 4): Rtn4<em1(IMPC)Hmgu>/Rtn4<em1(IMPC)Hmgu>
- Wdr81 (WD repeat domain 81): Wdr81<em1(IMPC)J>/Wdr81<+>
- Ankrd11 (ankyrin repeat domain 11): Ankrd11<tm1b(EUCOMM)Wtsi>/Ankrd11<+>
- Slc17a8 (solute carrier family 17 (sodium-dependent inorganic phosphate cotransporter), member 8): Slc17a8<em1(IMPC)Mbp>/Slc17a8<em1(IMPC)Mbp>
- Fyn (Fyn proto-oncogene, Src family tyrosine kinase): Fyn<tm1Yik>/Fyn<tm1Yik> PMID:11834300
- Tbl1xr1 (Tbl1x/y related 1): Tbl1xr1<tm1b(EUCOMM)Hmgu>/Tbl1xr1<+>
- Timp2 (tissue inhibitor of metalloproteinase 2): Timp2<em1(IMPC)Hmgu>/Timp2<em1(IMPC)Hmgu>
- Apmap (adipocyte plasma membrane associated protein): Apmap<em1(IMPC)J>/Apmap<em1(IMPC)J>
- Cldn9 (claudin 9): Cldn9<em1(IMPC)H>/Cldn9<em1(IMPC)H>
- Ofcc1 (orofacial cleft 1 candidate 1): Ofcc1<em1(IMPC)J>/Ofcc1<em1(IMPC)J>
- Chrnb3 (cholinergic receptor, nicotinic, beta polypeptide 3): Chrnb3<tm1Sfh>/Chrnb3<tm1Sfh> PMID:14657161
- Tomt (transmembrane O-methyltransferase): Tomt<em1(IMPC)Tcp>/Tomt<em1(IMPC)Tcp>
- Zfp280d (zinc finger protein 280D): Zfp280d<em1(IMPC)Hmgu>/Zfp280d<em1(IMPC)Hmgu>
- Lmod3 (leiomodin 3 (fetal)): Lmod3<em1(IMPC)Mbp>/Lmod3<em1(IMPC)Mbp>
- Acy1 (aminoacylase 1): Acy1<em1(IMPC)J>/Acy1<em1(IMPC)J>
- Vdr (vitamin D (1,25-dihydroxyvitamin D3) receptor): Vdr<tm1Ska>/Vdr<tm1Ska> PMID:15639181
- Clrn1 (clarin 1): Clrn1<tm1.1(KOMP)Vlcg>/Clrn1<tm1.1(KOMP)Vlcg>
- Plp1 (proteolipid protein (myelin) 1): Plp1<jp>/Y PMID:8187967
- Tmem116 (transmembrane protein 116): Tmem116<tm1b(EUCOMM)Hmgu>/Tmem116<tm1b(EUCOMM)Hmgu>
- Klhdc7b (kelch domain containing 7B): Klhdc7b<em1(IMPC)H>/Klhdc7b<em1(IMPC)H>
- Irgm2 (immunity-related GTPase family M member 2): Irgm2<em1(IMPC)J>/Irgm2<em1(IMPC)J>
- Egfem1 (EGF-like and EMI domain containing 1): Egfem1<em1(IMPC)J>/Egfem1<em1(IMPC)J>
- Tardbp (TAR DNA binding protein): Tardbp<tm1b(EUCOMM)Wtsi>/Tardbp<+>
- Smg6 (SMG6 nonsense mediated mRNA decay factor): Smg6<em1(IMPC)Mbp>/Smg6<+>
- Ptgr2 (prostaglandin reductase 2): Ptgr2<em1(IMPC)Bay>/Ptgr2<em1(IMPC)Bay>
- Cdh23 (cadherin related 23 (otocadherin)): Cdh23<v-bus>/Cdh23<v-bus> PMID:8790740
- Tmem51 (transmembrane protein 51): Tmem51<tm1b(EUCOMM)Hmgu>/Tmem51<tm1b(EUCOMM)Hmgu>
- Tmtc4 (transmembrane and tetratricopeptide repeat containing 4): Tmtc4<tm1.1(KOMP)Vlcg>/Tmtc4<tm1.1(KOMP)Vlcg>
- Fshr (follicle stimulating hormone receptor): Fshr<tm1(KOMP)Vlcg>/Fshr<tm1(KOMP)Vlcg>
- Fmr1 (fragile X messenger ribonucleoprotein 1): Fmr1<tm1Cgr>/Y PMID:14981523
- Tex2 (testis expressed gene 2): Tex2<tm1.1(KOMP)Vlcg>/Tex2<tm1.1(KOMP)Vlcg>
- Calcoco1 (calcium binding and coiled coil domain 1): Calcoco1<em1(IMPC)H>/Calcoco1<em1(IMPC)H>
- Prkx (protein kinase, X-linked): Prkx<em1(IMPC)J>/Y
- Mon1a (MON1 homolog A, secretory traffciking associated): Mon1a<em1(IMPC)J>/Mon1a<em1(IMPC)J>
- Palm3 (paralemmin 3): Palm3<tm1b(EUCOMM)Wtsi>/Palm3<tm1b(EUCOMM)Wtsi>
- Enpp1 (ectonucleotide pyrophosphatase/phosphodiesterase 1): Enpp1<em1(IMPC)Ccpcz>/Enpp1<em1(IMPC)Ccpcz>
- Ear6 (eosinophil-associated, ribonuclease A family, member 6): Ear6<em1(IMPC)Bay>/Ear6<em1(IMPC)Bay>
- Cpa6 (carboxypeptidase A6): Cpa6<em1(IMPC)Bay>/Cpa6<em1(IMPC)Bay>
- Marveld2 (MARVEL (membrane-associating) domain containing 2): Marveld2<tm1b(EUCOMM)Wtsi>/Marveld2<tm1b(EUCOMM)Wtsi>
- Dock4 (dedicator of cytokinesis 4): Dock4<em1(IMPC)Hmgu>/Dock4<em1(IMPC)Hmgu>
- Gramd1c (GRAM domain containing 1C): Gramd1c<tm1b(KOMP)Wtsi>/Gramd1c<tm1b(KOMP)Wtsi>
- Glra1 (glycine receptor, alpha 1 subunit): Glra1<spd>/Glra1<spd> PMID:8733750
- Kcne1 (potassium voltage-gated channel, Isk-related subfamily, member 1): Kcne1<tm1b(EUCOMM)Hmgu>/Kcne1<tm1b(EUCOMM)Hmgu>
- Slc44a2 (solute carrier family 44, member 2): Slc44a2<em1(IMPC)J>/Slc44a2<em1(IMPC)J>
- Napa (N-ethylmaleimide sensitive fusion protein attachment protein alpha): Napa<em1(IMPC)Ccpcz>/Napa<+>
- Adgrv1 (adhesion G protein-coupled receptor V1): Adgrv1<tm1.1(KOMP)Vlcg>/Adgrv1<tm1.1(KOMP)Vlcg>
- Patj (PATJ, crumbs cell polarity complex component): Patj<em1(IMPC)J>/Patj<em1(IMPC)J>
- Cmah (cytidine monophospho-N-acetylneuraminic acid hydroxylase): Cmah<tm1Ykoz>/Cmah<tm1Ykoz> PMID:17420276
- Atp8b1 (ATPase, class I, type 8B, member 1): Atp8b1<em1(IMPC)Tcp>/Atp8b1<em1(IMPC)Tcp>
- Shank3 (SH3 and multiple ankyrin repeat domains 3): Shank3<tm3.1Gfng>/Shank3<tm3.1Gfng> PMID:26687841; Shank3<tm4.1Gfng>/Shank3<tm4.1Gfng> PMID:26687841
- Ylpm1 (YLP motif containing 1): Ylpm1<tm1b(KOMP)Wtsi>/Ylpm1<+>
- Nt5dc1 (5'-nucleotidase domain containing 1): Nt5dc1<em1(IMPC)J>/Nt5dc1<em1(IMPC)J>
- Tecpr2 (tectonin beta-propeller repeat containing 2): Tecpr2<em1(IMPC)J>/Tecpr2<em1(IMPC)J>
- Atp1a3 (ATPase, Na+/K+ transporting, alpha 3 polypeptide): Atp1a3<Myk>/Atp1a3<+> PMID:22025725
- Clrn2 (clarin 2): Clrn2<em1(IMPC)J>/Clrn2<em1(IMPC)J>
- Gpr15 (G protein-coupled receptor 15): Gpr15<em1(IMPC)J>/Gpr15<em1(IMPC)J>
- Cldn13 (claudin 13): Cldn13<em1(IMPC)J>/Cldn13<em1(IMPC)J>
- Bace1 (beta-site APP cleaving enzyme 1): Bace1<tm1Pcw>/Bace1<tm1Pcw> PMID:18385378
- C1qtnf1 (C1q and tumor necrosis factor related protein 1): C1qtnf1<em1(IMPC)Mbp>/C1qtnf1<em1(IMPC)Mbp>
- C1qc (complement component 1, q subcomponent, C chain): C1qc<em1(IMPC)J>/C1qc<em1(IMPC)J>
- Lat (linker for activation of T cells): Lat<em1(IMPC)Ics>/Lat<em1(IMPC)Ics>
- Strbp (spermatid perinuclear RNA binding protein): Strbp<em1(IMPC)Hmgu>/Strbp<em1(IMPC)Hmgu>
- Npas3 (neuronal PAS domain protein 3): Npas3<tm1Ewb>/Npas3<tm1Ewb> PMID:16190882
- Spink12 (serine peptidase inhibitor, Kazal type 12): Spink12<em1(IMPC)J>/Spink12<em1(IMPC)J>
- Fgf20 (fibroblast growth factor 20): Fgf20<em1(IMPC)Ccpcz>/Fgf20<em1(IMPC)Ccpcz>
- Cib2 (calcium and integrin binding family member 2): Cib2<tm1b(EUCOMM)Wtsi>/Cib2<tm1b(EUCOMM)Wtsi>
- Dnase1l2 (deoxyribonuclease 1-like 2): Dnase1l2<em1(IMPC)J>/Dnase1l2<em1(IMPC)J>
- Kcnh5 (potassium voltage-gated channel, subfamily H (eag-related), member 5): Kcnh5<tm1Dgen>/Kcnh5<tm1Dgen>
- Fgf23 (fibroblast growth factor 23): Fgf23<em1(IMPC)Ccpcz>/Fgf23<em1(IMPC)Ccpcz>
- Hhatl (hedgehog acyltransferase-like): Hhatl<em1(IMPC)Mbp>/Hhatl<em1(IMPC)Mbp>
- AU040320 (expressed sequence AU040320): AU040320<em1(IMPC)J>/AU040320<em1(IMPC)J>
- Iigp1c (interferon inducible GTPase 1C): Iigp1c<em1(IMPC)Hmgu>/Iigp1c<em1(IMPC)Hmgu>
- Tox (thymocyte selection-associated high mobility group box): Tox<tm1b(KOMP)Wtsi>/Tox<tm1b(KOMP)Wtsi>
- Xylb (xylulokinase homolog (H. influenzae)): Xylb<tm1a(EUCOMM)Hmgu>/Xylb<tm1a(EUCOMM)Hmgu>
- Usp53 (ubiquitin specific peptidase 53): Usp53<em1(IMPC)Tcp>/Usp53<em1(IMPC)Tcp>
- Myo6 (myosin VI): Myo6<em1(IMPC)Tcp>/Myo6<em1(IMPC)Tcp>
- Tpo (thyroid peroxidase): Tpo<em1(IMPC)H>/Tpo<em1(IMPC)H>
- Vwa5a (von Willebrand factor A domain containing 5A): Vwa5a<em1(IMPC)J>/Vwa5a<em1(IMPC)J>
- Otogl (otogelin-like): Otogl<em1(IMPC)J>/Otogl<em1(IMPC)J>
- Zfp174 (zinc finger protein 174): Zfp174<em1(IMPC)J>/Zfp174<em1(IMPC)J>
- Grxcr1 (glutaredoxin, cysteine rich 1): Grxcr1<em1(IMPC)J>/Grxcr1<em1(IMPC)J>
- Wdr45 (WD repeat domain 45): Wdr45<em1(IMPC)J>/Y
- Tmie (transmembrane inner ear): Tmie<sr-J>/Tmie<sr-J> PMID:12140191; Tmie<em1(IMPC)J>/Tmie<em1(IMPC)J>
- Myh1 (myosin, heavy polypeptide 1, skeletal muscle, adult): Myh1<tm1b(KOMP)Wtsi>/Myh1<tm1b(KOMP)Wtsi>
- Adnp (activity-dependent neuroprotective protein): Adnp<em1Goz>/Adnp<+> PMID:34865853
- Rab11fip3 (RAB11 family interacting protein 3 (class II)): Rab11fip3<em1(IMPC)J>/Rab11fip3<em1(IMPC)J>
- Ctsa (cathepsin A): Ctsa<tm2b(EUCOMM)Hmgu>/Ctsa<tm2b(EUCOMM)Hmgu>
- Prkcsh (protein kinase C substrate 80K-H): Prkcsh<tm1.1(KOMP)Vlcg>/Prkcsh<+>
- Cdin1 (CDAN1 interacting nuclease 1): Cdin1<em1(IMPC)J>/Cdin1<+>
- Spred1 (sprouty protein with EVH-1 domain 1, related sequence): Spred1<em1(IMPC)Ccpcz>/Spred1<em1(IMPC)Ccpcz>
- Aldh2 (aldehyde dehydrogenase 2, mitochondrial): Aldh2<tm1a(EUCOMM)Wtsi>/Aldh2<tm1a(EUCOMM)Wtsi>
- Nedd4l (neural precursor cell expressed, developmentally down-regulated gene 4-like): Nedd4l<tm1b(KOMP)Wtsi>/Nedd4l<tm1b(KOMP)Wtsi>
- Ust (uronyl-2-sulfotransferase): Ust<em1(IMPC)J>/Ust<+>
- Nptn (neuroplastin): Nptn<tm1b(EUCOMM)Hmgu>/Nptn<tm1b(EUCOMM)Hmgu>
- Kcnd3 (potassium voltage-gated channel, Shal-related family, member 3): Kcnd3<em1(IMPC)J>/Kcnd3<em1(IMPC)J>
- tmgc62: tmgc62/tmgc62
- Fgf7 (fibroblast growth factor 7): Fgf7<tm1e.1(EUCOMM)Hmgu>/Fgf7<tm1e.1(EUCOMM)Hmgu>
- Sprr1a (small proline-rich protein 1A): Sprr1a<em1(IMPC)J>/Sprr1a<em1(IMPC)J>
- Eps8l2 (EPS8-like 2): Eps8l2<tm1b(EUCOMM)Wtsi>/Eps8l2<tm1b(EUCOMM)Wtsi>
- Elmod1 (ELMO/CED-12 domain containing 1): Elmod1<tm1b(EUCOMM)Hmgu>/Elmod1<tm1b(EUCOMM)Hmgu>; Elmod1<tm1a(EUCOMM)Hmgu>/Elmod1<tm1a(EUCOMM)Hmgu>
- Ntsr1 (neurotensin receptor 1): Ntsr1<tm1Pang>/Ntsr1<tm1Pang> PMID:19596359
- B9d1 (B9 protein domain 1): B9d1<tm1a(EUCOMM)Wtsi>/B9d1<+>
- Itch (itchy, E3 ubiquitin protein ligase): Itch<tm1b(EUCOMM)Hmgu>/Itch<tm1b(EUCOMM)Hmgu>
- Fgf11 (fibroblast growth factor 11): Fgf11<tm1a(EUCOMM)Wtsi>/Fgf11<tm1a(EUCOMM)Wtsi>
- Slc12a6 (solute carrier family 12, member 6): Slc12a6<tm1.1Garo>/Slc12a6<tm1.1Garo> PMID:22423107
- Irf4 (interferon regulatory factor 4): Irf4<em1(IMPC)Mbp>/Irf4<em1(IMPC)Mbp>
